Organism: Homo sapiens
Source: Enrichr library PhenGenI Association 2021
Set type: genes mapped to variants associated with a trait
Resource: https://www.ncbi.nlm.nih.gov/gap/phegeni

Genes (54):
LOC100996770, SORCS1, HTR5A, RNA5SP325, ZNF341, TSHZ2, PRIMA1, SMARCA2, FBXO2, INSIG1, CHL1, RPL26P21, MRPS33P3, C6orf58, GAPDHP68, MYB, KRT18P4, RBMX2P4, EPB41, VLDLR-AS1, SEMA3G, RNA5SP326, SPZ1, LINC00578, CEP290,
MALRD1, MTCL3, ASS1P7, MIR3662, LINC00378, LOC401478, ADD2, MDGA2, DISP3, NOCT, LINC00499, RPF2P2, ACTR3P3, MAPRE1P1, CICP17, HPN, BLM, PFKP, ANK3, MGLL, HPN-AS1, LINC00923, IMPG2, PRKN, RPL9P19,
SNAI1, MIR100HG, POM121L12, MIR3169

Gene list: Erythropoietin
